GO term: pICln-Sm protein complex
Species: Gallus gallus
Database: Gene Ontology annotations
Description: A protein complex that contains pICln (CLNS1A) and several Sm proteins, including SmD1, SmD2, SmE, SmF, and SmG.
Identifier: GO:0034715
Synonyms: 6S pICln complex
Parent terms: is a Sm-like protein family complex; part of cytoplasm
Aspect: cellular component
Evidence codes: IBA biological aspect of ancestor; IEA electronic annotation; ISS sequence or structural similarity

Genes annotated directly (4):
- CLNS1A (chloride nucleotide-sensitive channel 1A): part of, IEA; IBA
- SNRPD2 (small nuclear ribonucleoprotein D2 polypeptide): part of, IBA; IEA
- SNRPE (small nuclear ribonucleoprotein polypeptide E): part of, ISS; IBA
- SNRPF (small nuclear ribonucleoprotein polypeptide F): part of, IBA; IEA
